Organism: Homo sapiens
Source: Harmonizome dataset PFOCR Pathway Figure Associations 2024
Set type: pathway
Association: protein-pathway associations extracted from figures in published literature
Measurement: association by literature curation

Genes (7):
NTRK2, ANXA13, KIT, APOA4, INHBE, PCK1, MAMDC2

Set: PMC11222861__F8
Brief proposal model of altered epigenetic regulation mechanisms of histone H3K27 acetylation causing FLHS and a summarized workflow of comparative analysis of fatty liver disease among different species (Pathway Figure Optical Character Recognition, )
Study: PMC11222861
Link: https://pfocr.wikipathways.org/figures/PMC11222861__F8.html
